# increased long bone epiphyseal plate size

Organism: Mus musculus (genes given as human orthologs)
Source: Harmonizome dataset MPO Gene-Phenotype Associations
Set type: phenotype
Association: gene-phenotype associations from phenotyping studies of knockout mice
Measurement: association by various assays depending on phenotype

greater than the normal size of the cartilaginous center of ossification located at one or both ends of bones between the epiphysis (end) and the diaphysis (shaft) of long bones; longitudinal growth of the bone occurs at the plate during development in children and juveniles (Mammalian Phenotype Ontology, MP_0006398)

Genes (23):
- CAV1 (caveolin 1)
- PHEX (phosphate regulating endopeptidase X-linked)
- MMP13 (matrix metallopeptidase 13)
- SLC4A4 (solute carrier family 4 member 4)
- VDR (vitamin D receptor)
- SRC (SRC proto-oncogene, non-receptor tyrosine kinase)
- FGF21 (fibroblast growth factor 21)
- FGF18 (fibroblast growth factor 18)
- NFIX (nuclear factor I X)
- TNFRSF11A (TNF receptor superfamily member 11a)
- TNFSF11 (TNF superfamily member 11)
- CTSK (cathepsin K)
- FGFR3 (fibroblast growth factor receptor 3)
- SIK3 (SIK family kinase 3)
- ARSB (arylsulfatase B)
- TCIRG1 (T cell immune regulator 1, ATPase H+ transporting V0 subunit a3)
- THRA (thyroid hormone receptor alpha)
- ACP5 (acid phosphatase 5, tartrate resistant)
- COL2A1 (collagen type II alpha 1 chain)
- CCN2 (cellular communication network factor 2)
- CHAD (chondroadherin)
- CSF1 (colony stimulating factor 1)
- CYP27B1 (cytochrome P450 family 27 subfamily B member 1)

Link: http://www.informatics.jax.org/searches/Phat.cgi?id=MP:0006398
